# SGF73 (deubiquitination module subunit SGF73)

Organism: Saccharomyces cerevisiae
Source: TFLink, small- and large-scale evidence

Targets (1000):
FMP25, YGP1, SCW11, HTZ1, PCM1, RPN4, GFD1, TYE7, CMC4, ARE2, ERV29, RPL39, GPM1, MBF1, QCR6, PNC1, AHP1, RAP1, STP4, URA4, RPL19B, CCT6, GLK1, SIT1, KNH1,
GAC1, MTC6, ASK1, IES6, CUP2, PAC1, PEX2, HTA1, GTO1, LEU1, ARO9, RPL16A, RPL9B, RPS8A, HSP30, ARG80, PCL5, DAP1, REB1, SKN1, SPO24, RPL40B, CYC8, ENT2, CTR2,
DCV1, MNN1, TY1B-GR3, CTR1, FET3, VPS8, YOR1, ACT1, RPB8, MRPL15, RPS25B, CDC42, PYC1, PRX1, HAP1, LSM4, CIN2, ALG14, PGI1, RPS17B, RPS23B, UTR5, FAS2, ENT5, ISC10,
RPS24B, DIF1, CAR2, MTD1, MNN4, SHM2, YAP6, GAT1, OPT1, OLE1, TY1A-MR2, HMS2, EFB1, HXT5, MRP13, SER3, SVL3, SND1, RPL14B, CGR1, NPR2, PMP3, HNT1, IMD2, ASI1,
YSY6, TFA1, HAC1, SBP1, LEE1, TIM10, EHT1, MOT3, ADR1, GIR2, MSH4, SPO73, FKS1, SNQ2, SOP4, ARN2, TY2A-OR1, OPT2, SGT2, SIT4, RSN1, ARB1, RPL33A, FMP48, MOT1,
SPT7, AQY2, RAD16, ISU1, WSC2, NUP120, SLA1, NOC4, APT2, MTQ1, PUN1, SMP1, TY1B-MR1, SPO12, IXR1, LCB5, RIM4, UBX6, VMA9, HOR7, MET4, PIL1, HST2, CLA4, ERG5,
ANB1, FCY2, PGK1, BCH2, HSP82, PMP1, GLT1, CIS1, HEM4, RSM10, CBT1, MDH2, VAC17, PLB2, CMR3, ROX3, MUD1, TAT1, RPL26A, SAM35, RPS4A, MNT3, CCC1, MCM3, PPH21,
DDR2, RPL20B, RPL34B, THI21, GLG1, PEX27, RPS20, PLB3, FIT1, RPL42A, CUE4, RTS3, EXG1, ELO1, UTP6, MLS1, ENB1, ATO3, YGK3, ERG11, DCP2, GIP3, GTT3, MAM3, HAP4,
ECM3, RPL27A, AHA1, SOL3, ALD6, RGL1, MCH5, ARO10, TEC1, CTS1, OSH7, AST2, CLB2, HSP60, ASN1, IME2, HOG1, RPS27A, HXK1, PCK1, PDS5, RRT6, PMA1, ZRT3, RPL1B,
TCM62, SPT21, CYB2, RPB9, RPL14A, NRG1, SFP1, RPL29, ACH1, SMT3, GIC1, RPL17A, SLS1, RPL15A, SEC7, YPP1, GCR1, GNP1, RPS16A, YHP1, NIS1, SLX8, IRC16, DUS3, TRX1,
LDB16, SEM1, RPL23A, SOK2, MSP1, CLB5, NAG1, ECM33, APS3, BMH1, HYP2, RNR4, AMN1, ZRT1, SRO9, MON1, SKS1, COS111, UTR2, YME2, KRE2, RPS1A, HCH1, RPS11A, RRG1,
TIS11, FUI1, PRE1, KNS1, VHR1, SED1, RPS27B, CWC21, MRS4, ISA1, LYS20, ISU2, TY1B-MR2, FRT1, ZRT2, HTA2, TBS1, RPL12A, JJJ2, AFG3, MIT1, RSM7, NMA1, CLB1, RRT5,
PUB1, NPY1, URA10, FRA1, NOT5, YPC1, SER1, YAP5, EFM1, FSF1, HRI1, TY1A-GR2, ATG40, RTN1, ERG6, UGA3, AGE1, CIS3, RPL7A, AIM25, OM14, TEM1, ZRG8, LSB6, FAA1,
RPL26B, TAT2, PLM2, RPS8B, DIG1, PDR8, GPP1, TOS4, TY1A-ML1, PUT1, PMR1, PRY1, RPL2A, MDJ2, GSY1, IPT1, FYV12, RPS1B, TY2A-DR3, RSM26, GPH1, BBP1, CIT1, MDJ1, NDE1,
HSH49, APJ1, CYS4, SKM1, PRK1, HCM1, SLM4, TPI1, SLO1, HHT1, FRE5, MSS1, RIP1, RPL8A, SSN8, RRP40, TRZ1, SPO20, RPL2B, ATP1, CLN3, CPA2, ASF1, KAR2, LSM7,
CRR1, ATG39, ACO2, RPS14A, CPR1, RAD7, CPA1, VHR2, GUP2, UBC4, LCB3, TY2B-OR1, COS10, PTK2, RPL33B, MIC19, GTS1, PHO8, COA2, PDR15, FCF1, ALT2, CLN2, SLP1, PET100,
GIS4, TIP20, DUR3, RPS18A, CCW22, FLC1, PDI1, PSH1, FBA1, TPM1, FRE7, AGP1, UBA2, HSP26, STI1, TAD2, HSP78, LCB1, YAR1, VMA6, KEL2, TKL2, APA1, ERG4, TDA3,
RHO3, MLP2, SRF1, RPC17, BUD7, OCA5, BAP3, RPL42B, PPN1, NDL1, SUN4, MPC2, ERG3, CIT2, CHS7, GTR1, STE4, TY2B-DR1, YVC1, SUR7, LYS14, COT1, CUE5, RPL23B, NUP2,
YTM1, PRM4, RPS7B, SSC1, TPO1, SSA2, RPL25, COQ6, ADP1, RPT2, FIT3, TMA10, ADA2, CCW12, HSP104, IRA2, TIF4631, GPC1, NTC20, SSP120, TIR1, GPA1, ARN1, STE6, IRC13,
RPL34A, PRP6, RPL36B, RPS25A, SUT2, ERO1, RPS18B, BUD27, THI20, CYT1, PHM8, AQY1, RPH1, RPL19A, HTB1, KEX1, MET6, POP3, ZRC1, TKL1, NOP12, KES1, SVS1, SSE1, RNR1,
LCL1, RPL20A, MSC3, PRE2, HMX1, HXT1, KCC4, SEC10, UFO1, LEU9, TY1A-DR2, FKS3, CRH1, PRY2, YGK1, API2, RKM5, PGA2, PRB1, CYC1, RPS30A, PFK2, RAS2, ADH1, TSR1,
ANP1, RPL6A, RPL41B, GSH1, HXT3, BUD31, BAP2, MRPS35, PUG1, TEN1, CDC55, CCA1, RPL21B, PEX25, ICS2, CWP2, TRM12, SLU7, GDH1, RIA1, GIT1, ESBP6, ASC1, RPA14, RNH203,
IDH1, HIS4, TY4A-J, AXL2, RIB3, COG8, PDR3, MSN4, SDH6, RPL43A, RPS3, MRH1, SIS1, BRP1, MCM7, GFD2, SIM1, FES1, RMI1, ROX1, BSC5, OST5, RPL28, TAL1, RBA50,
CDC19, TY1B-ML1, RPS17A, IZH3, VOA1, SRL1, SEN2, GMC1, RRT7, GPR1, RAD14, RPS31, HRK1, RGI2, EXO5, RPS29A, ERG1, SUR1, FTR1, CTK2, BOP2, GAT2, ICY1, MIM2, HSP150,
DFR1, PCT1, SPL2, RIB4, TY1A-DR4, NRD1, APL4, DSE2, RPS0B, SFK1, RPS22A, CAN1, RPL41A, HKR1, PEX28, TY2A-DR1, MGM1, ECL1, MID2, AAR2, TOS1, ACO1, AKR1, STD1, MNL1,
ATF2, YHK8, LST8, ARO8, MTC7, CDC6, SKG6, ERG2, SNG1, CIN1, RPS9B, MUP1, CLU1, DUF1, NPR3, YAP1802, LYP1, GLY1, HSC82, SPT8, MIG2, PMT7, HEM12, EFT1, RPL16B,
PFK27, RPP1B, GLN1, TOG1, MAD1, TY1A-GR3, PST1, ACS2, RPL38, RPS29B, RPS19A, MLP1, DLD3, ERG25, RPL21A, PHO84, ZPR1, DIS3, EIS1, OYE2, PSA1, KTI11, PMP2, VPS53, RPL40A,
RPS11B, SAM1, VPS36, POC4, SSA4, FRE8, RSP5, RIM8, PLB1, APS2, MPC3, CUP9, RPL31A, RXT3, RSB1, HXT2, GID8, ICT1, MIP6, RPL18A, UTH1, CLN1, BTN2, AMD1, YCK1,
BAT2, PDR5, RPL43B, GSC2, FUR4, HAS1, PTR3, TY1B-ML2, ATG41, SND3, CHO2, RPL24B, LYS9, FRE6, STE20, CYR1, ADE3, YHM2, SGO1, PUF2, MOB2, RPS4B, RPS22B, RPS10B, CAF40,
MET28, MET30, MAE1, TY1A-OR, PDR1, RPL32, SKN7, HMG1, ASK10, FET4, RPL27B, RPL13B, RPS2, TDH3, CTO1, HHY1, NAF1, APD1, FAS1, GND1, MIL1, URA1, EDC2, NCA3, CPR6,
RPL11A, HSL7, ENO1, TGL2, PUT4, MYO2, UGO1, RPL31B, SSF2, BUD9, ALD5, DSE1, HSP10, TEF1, KIP1, GCN20, ARA2, ENA1, GAS1, YDJ1, ALP1, ZEO1, PHM7, EDS1, MTR2,
YAP1, PCL1, RPL9A, OCH1, RPL6B, TOS8, FRE4, ENV9, ERG27, DIA3, IDH2, RPS10A, RPS6A, SSA3, RPL37A, PTP3, RPL35A, PEA2, SNA2, SDS23, FTH1, SYG1, HXT7, LDB7, PCL2,
BUD22, HOF1, RPS21B, RPS24A, NCE103, ARG3, LGE1, TDA1, GPD2, TIP1, EST3, YNG1, RPL15B, MCM1, RNR2, LYS1, GIC2, RPL37B, ARO3, HYM1, TY1B-PL, MRP4, RPS6B, ENO2, TFA2,
RPS14B, OAC1, FRS2, YAP1801, RIM15, MRM2, RPL11B, TDH2, MSB2, HSP31, TY1B-DR4, TY1B-OR, CTH1, RCF2, GCN4, WSC4, CDC14, NAT3, CCC2, MGA1, HER1, YHB1, TY1A-ML2, RPL13A, SAT4,
STP22, TRS31, FRE1, RPL18B, MTH1, FAR3, LAC1, CAR1, TYW3, TPO2, SWI4, TDH1, RPS16B, TSA1, RPM2, DCD1, TOS6, DIP5, FIT2, RPA34, TCB1, SPC2, CAP1, RPT6, KAE1,
TY2B-DR3, TUB3, CAM1, AAC3, CUS1, SSA1, TY1A-MR1, SNF11, YMR1, HSP42, PHO89, CSR2, MMT1, AQR1, PAC10, SAP4, PEX1, FBP1, SEC59, SPI1, RPL35B, HSP12, CSI2, YML6, HIS2,
RPS5, LEU4, NRG2, UBI4, MDY2, REH1, CHA1, VID24, RPS23A, PBI2, PKH1, ISC1, TAH11, PRE7, GDS1, POG1, RPL22A, OLA1, SCW10, SVP26, LYS4, TY2A-F, BUD19, ECM12, ACA1,
RPI1, TIM21, SNX4, KSP1, LSM5, CKS1, SMF3, SHE10, TY2B-F, RPL5, CPR8, RGS2, PTR2, PUF3, DOT6, PYC2, LST4, PHO91, CIN5, AAC1, GND2, URA2, BUD20, MEP3, CUR1,
PDR16, MRPL10, VPS71, OYE3, PMD1, MF(ALPHA)2, PER33, ECM30, YEH1, STR3, TY1A-PL, WTM1, LYS21, SPO77, PFS1, TSL1, HTB2, GIS3, EGT2, CDC34, TSR4, TRM13, RGM1, GPD1, RPS26B,
IES5, CWP1, HHF1, SFG1, HIS1, ILV2, EPL1, IZH1, VPS73, TY1B-GR2, RPS9A, HMS1, YOX1, ASH1, PEX10, PXR1, PIR1, PRC1, SRC1, RPS19B, RPS30B, DUR1, BMT5, MRPL3, MCD4
